Organism: Homo sapiens
Source: miEAA, miRPathDB GO Biological process mature

microRNAs (1):
- hsa-miR-9-5p

microRNA set: mitochondrion transport along microtubule
